Organism: Gallus gallus
Source: Gene Ontology annotations
Aspect: biological process
Evidence codes: IEA electronic annotation

Genes annotated directly (2):
- EFHD1 (EF-hand domain family member D1): involved in, IEA
- LETM1 (leucine zipper and EF-hand containing transmembrane protein 1): involved in, IEA

GO term: regulation of cellular hyperosmotic salinity response
Any process that modulates the frequency, rate or extent of cellular hyperosmotic salinity response.
Identifier: GO:1900069
Synonyms: regulation of cellular response to hyperosmotic salt stress
Parent terms: is a regulation of cellular response to osmotic stress; is a regulation of response to salt stress
Regulates: regulates cellular hyperosmotic salinity response
